Organism: Drosophila melanogaster
Source: Alliance of Genome Resources disease annotations
Evidence codes: IEA electronic annotation

Associated genes (1):
- CG45049 (uncharacterized protein): implicated via orthology, IEA based on PERP (Hsa)

Further genes annotated to more specific terms (2):
AP-1sigma, Kdsr

Disease: erythrokeratodermia variabilis
A skin disease that is characterized by areas of sharply demarcated, brown hyperkeratosis and has material basis in mutations in genes encoding for connexin channels proteins in the epidermis.
Identifier: DOID:0050467
Synonyms: EKV; EKVP; erythro et keratodermia variabilis; erythrokeratodermia figurata variabilis; erythrokeratodermia variabilis et progressiva; Mendes De Costa syndrome
Parent terms: is a monogenic disease; is a keratosis; is a Erythema; is a Genetic Skin Diseases
Child terms with annotated genes: MEDNIK syndrome (1); erythrokeratodermia variabilis et progressiva 4 (1)
